regulation of vitamin D receptor signaling pathway
Rattus norvegicus, Gene Ontology annotations

Any process that modulates the frequency, rate or extent of vitamin D receptor signaling pathway activity.

Identifier: GO:0070562
Synonyms: regulation of VDR signaling pathway; regulation of vitamin D receptor signalling pathway
Parent terms: is a regulation of response to nutrient levels; is a regulation of intracellular signal transduction
Regulates: regulates vitamin D receptor signaling pathway
Child terms with annotated genes: negative regulation of vitamin D receptor signaling pathway (2); positive regulation of vitamin D receptor signaling pathway (5)
Aspect: biological process
Evidence codes: ISO sequence orthology

Genes annotated directly (3):
- Snw1 (SNW domain containing 1): involved in, ISO
- Med1 (mediator complex subunit 1): acts upstream of or within, ISO
- Trim24 (tripartite motif-containing 24): acts upstream of or within, ISO

Further genes annotated to more specific terms (6):
Cyp27b1, Kank2, Snai2, Mn1, Vdr, Rxra
